abolished protein localization to cortical microtubule cytoskeleton during mitotic interphase
Schizosaccharomyces pombe, PomBase single-locus phenotype annotations

A cell phenotype observed in the vegetative growth phase of the life cycle in which the localization of a protein to the cortical microtubule cytoskeleton during interphase of the mitotic cell cycle does not occur.

Identifier: FYPO:0000938
Synonyms: abolished protein localisation to cortical microtubule cytoskeleton mitotic interphase during vegetative growth; abolished protein localization to cortical microtubule cytoskeleton during interphase of mitotic cell cycle; protein localization to cortical microtubule cytoskeleton abolished during mitotic interphase
Parent terms: is a abolished protein localization to cell cortex during vegetative growth; is a abolished protein localization to microtubule cytoskeleton during vegetative growth; is a abnormal protein localization to cortical microtubule cytoskeleton during vegetative growth; is a abolished protein localization to cortical microtubule cytoskeleton

Genes whose perturbation gives this phenotype (1):
- mal3 (microtubule-binding protein Mal3): mal3delta (deletion, microscopy) PMID:12894167
